GO0005246 calcium channel regulator activity
Rattus norvegicus, miEAA, miRWalk GO mature

microRNAs (3):
- rno-miR-181a-5p
- rno-miR-1-3p
- rno-miR-34a-5p
